Organism: Homo sapiens
Source: Enrichr library Rummagene transcription factors
Set type: gene sets mined from supplementary tables of open-access papers
Resource: https://rummagene.com/

Genes (40):
SPTAN1, VGF, FOXK1, USP22, PARN, CCNDBP1, SCN4B, CORO2B, MAGEE1, KLC2, RARRES1, PPARGC1B, SNRPN, VAMP1, MYH10, MAP1B, IDS, CDK5R2, ANXA6, CAST, RALGPS1, MC1R, PNMA1, TUBB3, MOAP1,
CTSZ, SNURF, CNTNAP1, ATP13A2, GZF1, CDS1, DDX24, MLST8, CAMKMT, MAP1A, DYNC1H1, CAMTA1, ASPHD1, CALM1, MAP2K4

Set: PMC8143797-elife-62857-fig4-data2.xlsx-CAMTA1 ChIP RNAseq merged-ENSEMBL CAMTA1
Study: PMC8143797
